Gene list: Epilepsy, Absence
Species: Homo sapiens
Database: Harmonizome dataset HuGE Navigator Gene-Phenotype Associations
Set type: phenotype
Association: gene-phenotype associations by automated GWAS curation
Measurement: genetic association by text-mining

Genes (21):
- GABRA5 (gamma-aminobutyric acid type A receptor subunit alpha5)
- NIPA2 (NIPA magnesium transporter 2)
- SCN1A (sodium voltage-gated channel alpha subunit 1)
- KCNMB3 (potassium calcium-activated channel subfamily M regulatory beta subunit 3)
- SLC2A1 (solute carrier family 2 member 1)
- KHDRBS3 (KH RNA binding domain containing, signal transduction associated 3)
- LGI4 (leucine rich repeat LGI family member 4)
- GRM4 (glutamate metabotropic receptor 4)
- GABBR1 (gamma-aminobutyric acid type B receptor subunit 1)
- CHRM3 (cholinergic receptor muscarinic 3)
- CACNA1I (calcium voltage-gated channel subunit alpha1 I)
- GABRA1 (gamma-aminobutyric acid type A receptor subunit alpha1)
- CACNA1H (calcium voltage-gated channel subunit alpha1 H)
- GABRG2 (gamma-aminobutyric acid type A receptor subunit gamma2)
- INHA (inhibin subunit alpha)
- CACNG3 (calcium voltage-gated channel auxiliary subunit gamma 3)
- ZEB2 (zinc finger E-box binding homeobox 2)
- PNPO (pyridoxamine 5'-phosphate oxidase)
- GABRB3 (gamma-aminobutyric acid type A receptor subunit beta3)
- OPRM1 (opioid receptor mu 1)
- VRK2 (VRK serine/threonine kinase 2)
